microRNA set: KIF21B
Species: Homo sapiens
Database: miEAA, miRTarBase mature

microRNAs (22):
hsa-miR-1910-5p hsa-miR-218-5p hsa-miR-26b-5p hsa-miR-3670 hsa-miR-3922-5p hsa-miR-4264 hsa-miR-455-3p hsa-miR-4633-3p hsa-miR-4701-5p hsa-miR-4755-3p hsa-miR-4779 hsa-miR-484 hsa-miR-5002-3p hsa-miR-5006-5p hsa-miR-588 hsa-miR-6500-5p hsa-miR-663b hsa-miR-665 hsa-miR-6814-5p hsa-miR-6854-5p hsa-miR-6874-5p hsa-miR-7108-5p
